microRNA set: CAF-1 complex (GO:0033186)
Species: Homo sapiens
Database: miEAA, GO Annotations indirect mature

microRNAs (164):
hsa-miR-487a-3p, hsa-miR-766-3p, hsa-miR-6860, hsa-miR-378a-5p, hsa-miR-450a-1-3p, hsa-miR-616-5p, hsa-miR-7158-3p, hsa-miR-342-3p, hsa-miR-5092, hsa-miR-6513-5p, hsa-miR-1202, hsa-miR-155-5p, hsa-miR-6832-5p, hsa-miR-500a-5p, hsa-miR-4421, hsa-miR-4793-3p, hsa-miR-6855-5p, hsa-miR-519d-3p, hsa-miR-6759-3p, hsa-miR-6864-3p, hsa-miR-92a-3p, hsa-let-7e-5p, hsa-miR-508-5p, hsa-miR-423-3p, hsa-miR-216a-3p,
hsa-miR-20b-5p, hsa-miR-7703, hsa-miR-128-3p, hsa-miR-23b-5p, hsa-miR-3941, hsa-miR-588, hsa-miR-1273h-5p, hsa-miR-3972, hsa-miR-6868-3p, hsa-miR-223-5p, hsa-miR-511-3p, hsa-miR-1-5p, hsa-miR-367-5p, hsa-miR-4755-3p, hsa-miR-579-3p, hsa-miR-661, hsa-miR-6780a-5p, hsa-miR-6788-5p, hsa-miR-6501-5p, hsa-miR-6131, hsa-miR-6818-5p, hsa-miR-18a-3p, hsa-miR-6779-5p, hsa-miR-3689a-3p, hsa-miR-3689b-3p,
hsa-miR-3187-3p, hsa-miR-431-5p, hsa-miR-6501-3p, hsa-miR-5189-5p, hsa-miR-3194-3p, hsa-miR-8485, hsa-miR-4696, hsa-miR-6512-3p, hsa-miR-3672, hsa-miR-362-3p, hsa-miR-6741-5p, hsa-miR-23a-5p, hsa-miR-193b-5p, hsa-miR-373-5p, hsa-miR-5696, hsa-miR-4252, hsa-miR-5011-5p, hsa-miR-3689c, hsa-miR-4423-5p, hsa-miR-3924, hsa-miR-1267, hsa-miR-4716-5p, hsa-miR-17-5p, hsa-miR-6767-3p, hsa-miR-3913-5p,
hsa-miR-26b-5p, hsa-miR-3187-5p, hsa-miR-6793-5p, hsa-miR-924, hsa-miR-4766-3p, hsa-miR-5006-5p, hsa-miR-8055, hsa-miR-93-5p, hsa-miR-1228-3p, hsa-miR-24-3p, hsa-miR-6759-5p, hsa-miR-129-5p, hsa-miR-4789-5p, hsa-miR-6849-3p, hsa-miR-5691, hsa-miR-8085, hsa-miR-5693, hsa-miR-603, hsa-miR-664b-3p, hsa-miR-887-5p, hsa-miR-371a-5p, hsa-miR-7977, hsa-miR-581, hsa-miR-371b-5p, hsa-miR-339-5p,
hsa-miR-324-5p, hsa-miR-6734-3p, hsa-miR-190a-3p, hsa-miR-196a-3p, hsa-miR-1-3p, hsa-miR-644a, hsa-miR-1183, hsa-miR-612, hsa-miR-4680-5p, hsa-miR-8070, hsa-miR-205-5p, hsa-miR-154-3p, hsa-miR-193b-3p, hsa-miR-1277-5p, hsa-miR-372-5p, hsa-miR-3942-5p, hsa-miR-4635, hsa-miR-429, hsa-miR-451b, hsa-miR-30b-3p, hsa-miR-3667-3p, hsa-miR-20a-5p, hsa-miR-4701-5p, hsa-miR-548s, hsa-miR-3170,
hsa-miR-6731-5p, hsa-miR-939-3p, hsa-miR-640, hsa-miR-3908, hsa-miR-10b-5p, hsa-miR-6867-5p, hsa-miR-6805-3p, hsa-miR-3122, hsa-miR-106b-5p, hsa-miR-3663-5p, hsa-miR-10a-5p, hsa-miR-590-3p, hsa-miR-3667-5p, hsa-miR-6878-5p, hsa-miR-4789-3p, hsa-miR-26a-5p, hsa-miR-329-3p, hsa-miR-3681-3p, hsa-miR-6890-5p, hsa-miR-30c-1-3p, hsa-let-7b-5p, hsa-miR-4725-5p, hsa-miR-6748-5p, hsa-miR-30c-2-3p, hsa-miR-147a,
hsa-miR-383-3p, hsa-miR-6720-5p, hsa-miR-3911, hsa-miR-4284, hsa-miR-1285-3p, hsa-miR-744-3p, hsa-miR-4703-5p, hsa-miR-4435, hsa-miR-203b-3p, hsa-miR-5699-3p, hsa-miR-4294, hsa-miR-484, hsa-miR-574-5p, hsa-miR-4781-3p
